Organism: Drosophila melanogaster
Source: TFLink, small- and large-scale evidence

Targets (6):
- CaMKI (Calcium/calmodulin-dependent protein kinase I)
- Ripalpha (RPA-interacting protein alpha)
- RpS3A (Ribosomal protein S3A)
- RpS27 (Ribosomal protein S27)
- RpL7 (Ribosomal protein L7)
- Nup37 (Nucleoporin 37kD)

Transcription factor: Prdm13 (PR/SET domain 13)
